cell redox homeostasis
Macaca mulatta, Gene Ontology annotations

Any process that maintains the redox environment of a cell or compartment within a cell.

Identifier: GO:0045454
Parent terms: is a cellular homeostasis
Aspect: biological process
Evidence codes: IBA biological aspect of ancestor; IEA electronic annotation

Genes annotated directly: involved in, IBA; IEA (14):
A0A1D5RDJ5, A0A5F8AKU6, F7FDU7, GSR, KRIT1, PRDX1, PRDX2, PRDX3, PRDX5, PRDX6, SELENOT, TXNDC2, TXNRD1, TXNRD3

Genes annotated directly: involved in, IEA (38):
- TXNDC11 (thioredoxin domain containing 11)
- ERP44 (endoplasmic reticulum protein 44)
- PDILT (protein disulfide isomerase like, testis expressed)
- ERO1A (endoplasmic reticulum oxidoreductase 1 alpha)
- GPX1 (glutathione peroxidase 1)
- DNAJC10 (DnaJ heat shock protein family (Hsp40) member C10)
- PDIA6 (protein disulfide isomerase family A member 6)
- GCLC (glutamate-cysteine ligase catalytic subunit)
- GLRX3 (glutaredoxin 3)
- P4HB (prolyl 4-hydroxylase subunit beta)
- NME8 (NME/NM23 family member 8)
- PDIA2 (protein disulfide isomerase family A member 2)
- TXNDC15 (thioredoxin domain containing 15)
- LOC114675523
- QSOX2 (quiescin sulfhydryl oxidase 2)
- NOS1 (nitric oxide synthase 1)
- NFE2L2 (NFE2 like bZIP transcription factor 2)
- TMX1 (thioredoxin related transmembrane protein 1)
- TMX3 (thioredoxin related transmembrane protein 3)
- TMX2 (thioredoxin related transmembrane protein 2)
- DNAJC16 (DnaJ heat shock protein family (Hsp40) member C16)
- SEPHS1 (selenophosphate synthetase 1)
- NOS2 (nitric oxide synthase 2)
- CHD6 (chromodomain helicase DNA binding protein 6)
- EGLN2 (egl-9 family hypoxia inducible factor 2)
- TXNDC8 (thioredoxin domain containing 8)
- NHLRC2 (NHL repeat containing 2)
- TXNDC5 (thioredoxin domain containing 5)
- PDIA5 (protein disulfide isomerase family A member 5)
- NOS3 (nitric oxide synthase 3)
- QSOX1 (quiescin sulfhydryl oxidase 1)
- F7FG46
- NXN (nucleoredoxin)
- PDIA3 (protein disulfide isomerase family A member 3)
- NQO1 (NAD(P)H quinone dehydrogenase 1)
- TXNDC12 (thioredoxin domain containing 12)
- EEF1E1 (eukaryotic translation elongation factor 1 epsilon 1)
- PDIA4 (protein disulfide isomerase family A member 4)

Genes annotated directly: involved in, IEA; IBA (4):
PRDX4, TXNRD2, TXN2, TXN
